525 min post first-cleavage Ce
Caenorhabditis elegans, WormBase development annotations

The time period encompassing the 525th minute post first cleavage at 20 Centigrade with respect to Sulston's lineage tree.

Identifier: WBls:0000636
Parent terms: is a occurrent; is a C. elegans life stage occurring during 3-fold embryo; part of 3-fold embryo Ce

Genes expressed at this stage: WBPaper00040986 (56):
mab-5, nhr-25, egl-5, nhr-23, rbm-26, lsy-27, sdz-28, ceh-16, nfyb-1, cnd-1, gadr-1, nhr-49, nhr-69, C50F7.5, rad-54.L2, F21D5.9, mnm-2, ceh-6, nhr-68, eor-1, myrf-2, pgp-3, ttx-3, ceh-21, pal-1,
R144.3, swsn-7, unc-130, alr-1, cep-1, ceh-41, tps-2, sup-37, tbx-8, nhr-171, fkh-4, dhhc-10, dsl-1, zip-8, egl-27, moe-3, ama-1, ges-1, madf-10, attf-4, elt-1, ceh-43, lin-39, C25D7.10, saeg-2,
glp-1, pha-4, cdc-5L, die-1, lin-26, elt-6
